histone H4R3 methyltransferase activity
Caenorhabditis elegans, Gene Ontology annotations

Catalysis of the reaction: S-adenosyl-L-methionine + (histone H4)-arginine (position 3) = S-adenosyl-L-homocysteine + (histone H4)-N-methyl-arginine (position 3). This reaction is the addition of a methyl group to the arginine residue at position 3 of histone H4, producing histone H4R3me.

Identifier: GO:0044020
Synonyms: histone H4KR3 methylation; histone H4R3 arginine methylase activity; histone methylase activity (H4-R3 specific); histone methyltransferase activity (H4-R3 specific); histone-arginine N-methyltransferase activity (H4-R3 specific)
Parent terms: is a protein-arginine N-methyltransferase activity; is a histone H4 methyltransferase activity
Aspect: molecular function
Evidence codes: IDA direct assay

Genes annotated directly (1):
- prmt-5 (Protein arginine N-methyltransferase 5): enables, IDA PMID:19521535; IDA PMID:22143770; IDA PMID:23866019; IDA PMID:24726341; 1 more
